Organism: Homo sapiens
Source: Probes & Drugs

Targets (9):
- GRIN2B (glutamate ionotropic receptor NMDA type subunit 2B): biochemical pActivity 4.89
- GRIN2A (glutamate ionotropic receptor NMDA type subunit 2A): biochemical pActivity 4.89
- GRIN2D (glutamate ionotropic receptor NMDA type subunit 2D): biochemical pActivity 4.89
- GRIN1 (glutamate ionotropic receptor NMDA type subunit 1): biochemical pActivity 4.89
- GRIN2C (glutamate ionotropic receptor NMDA type subunit 2C): biochemical pActivity 4.89
- GRIK1 (glutamate ionotropic receptor kainate type subunit 1): cellular pActivity 4.6
- GRIN3A (glutamate ionotropic receptor NMDA type subunit 3A): biochemical pActivity 4.89
- GRIA2 (glutamate ionotropic receptor AMPA type subunit 2): cellular pActivity 4.7
- GRIN3B (glutamate ionotropic receptor NMDA type subunit 3B): biochemical pActivity 4.89

Compound: PD180290
